Organism: Drosophila melanogaster
Source: FlyEnrichr library GO Biological Process 2018
Set type: genes annotated to a Gene Ontology biological process

Genes (81):
srp, shi, sigmar, CrebA, hth, tsh, dmt, eyg, btl, Pvf3, Gyc76C, Scr, sli, htl, Egfr, shg, zip, Wnt5, trh, eya, Rho1, pan, retn, drl, cora,
unc-5, fkh, fog, dnt, rib, brk, Src64B, rho, robo1, hkb, Src42A, exd, spi, Mtl, Rac2, Wnt4, kug, sage, jeb, garz, Abd-B, gt, slv, bin, crb,
hb, dsh, Arl1, Rac1, Pvr, fz, Ser, Drl-2, fra, twi, betaTub85D, PH4alphaSG2, Btk, if, Pvf1, BthD, hry, dia, NetB, raw, Pvf2, fz2, lolal, mew, tin,
mys, LanB2, robo2, gsb, scb, PH4alphaSG1

Gene set: salivary gland development (GO:0007431)
